Organism: Dictyostelium discoideum
Source: Gene Ontology annotations
Aspect: biological process
Evidence codes: IBA biological aspect of ancestor

Genes annotated directly (2):
- DDB_G0278331 (hypothetical protein): involved in, IBA
- bms1l (BMS1-like ribosome biogenesis protein): involved in, IBA

Further genes annotated to more specific terms (18):
- rpl37 (ribosomal protein L37)
- DDB_G0292468 (hypothetical protein)
- rcl1 (RNA 3'-terminal phosphate cyclase family protein)
- nol9 (NUC156 family protein)
- drpp40 (RNase MRP protein subunit)
- utp13 (U3 small nucleolar ribonucleoprotein)
- utp18 (U3 small nucleolar ribonucleoprotein)
- rrs1 (ribosome biogenesis regulatory protein)
- pop1 (RNase MRP protein subunit)
- utp20 (DRIM domain-containing protein)
- esf2 (RNA-binding region RNP-1 domain-containing protein)
- rps21 (40S ribosomal protein S21)
- utp23 (FCF1 family protein)
- DDB_G0276255 (hypothetical protein)
- fcf1 (FCF1 family protein)
- DDB_G0275403 (hypothetical protein)
- DDB_G0290181 (HAT repeat-containing protein)
- DDB_G0293412 (hypothetical protein)

GO term: endonucleolytic cleavage of tricistronic rRNA transcript (SSU-rRNA, 5.8S rRNA, LSU-rRNA)
Endonucleolytic cleavage of a pre-rRNA molecule originally produced as a tricistronic rRNA transcript that contains the Small SubUnit (SSU) rRNA, the 5.8S rRNA, and the Large SubUnit (LSU) rRNA, in that order, from 5' to 3' along the primary transcript. Primary ribosomal RNA transcripts with three genes, in this order, are produced in the nuclei of many eukaryotic species, including S. cerevisiae.
Identifier: GO:0000479
Parent terms: is a rRNA processing
Child terms with annotated genes: endonucleolytic cleavage in ITS1 to separate SSU-rRNA from 5.8S rRNA and LSU-rRNA from tricistronic rRNA transcript (SSU-rRNA, 5.8S rRNA, LSU-rRNA) (10); cleavage in ITS2 between 5.8S rRNA and LSU-rRNA of tricistronic rRNA transcript (SSU-rRNA, 5.8S rRNA, LSU-rRNA) (2); endonucleolytic cleavage to generate mature 3'-end of SSU-rRNA from (SSU-rRNA, 5.8S rRNA, LSU-rRNA) (1); endonucleolytic cleavage to generate mature 5'-end of SSU-rRNA from (SSU-rRNA, 5.8S rRNA, LSU-rRNA) (5); endonucleolytic cleavage in 5'-ETS of tricistronic rRNA transcript (SSU-rRNA, 5.8S rRNA, LSU-rRNA) (8)
